Organism: Drosophila melanogaster
Source: FlyBase phenotype annotations (phenotypic class, or the anatomical structure affected)

Genes whose perturbation gives this phenotype (1):
- Ubx (Ultrabithorax): Ubx<6.28> PMID:7956832

Phenotype: larval abdominal 1 A-subperineurial glial cell
Any larval A-subperineurial glial cell (FBbt:00001259) that is part of some larval abdominal 1 neuromere (FBbt:00111033).
Identifier: FBbt:00001268
Synonyms: A-subperineurial glial cell of abdominal segment 1
Parent terms: is a larval abdominal A-subperineurial glial cell; part of larval abdominal 1 neuromere
